Gallus lafayettii: curated Gene Ontology annotations
Source: UniProt-GOA
Evidence codes: ISS sequence or structural similarity

macrophage activation (biological process, GO:0042116)
- IFNG (Interferon gamma): involved in, ISS

response to interleukin-18 (biological process, GO:0070673)
- IFNG: involved in, ISS

extracellular region (cellular component, GO:0005576)
- IFNG: located in, ISS

mitochondrial inner membrane (cellular component, GO:0005743)
- MT-CYB (Cytochrome b): located in, ISS
